Disease: Norrie disease
Species: Mus musculus
Database: Alliance of Genome Resources disease annotations
Description: A syndrome characterized by degenerative and proliferative changes of the neuroretina resulting in congenital blindness along with progressive mental disorders in about 50% of patients and sensorineural deafness in about 33% of patients, and that has material basis in mutation in the NDP gene on chromosome Xp11.
Identifier: DOID:0060844
Synonyms: Anderson-Warburg syndrome; atrophia bulborum hereditaria; Congenital Progressive Oculo-Acoustico-Cerebral Degeneration; Episkopi blindness; Fetal Iritis Syndrome; ND
Parent terms: is a West syndrome; is a X-linked recessive disease; is a blindness; is a nervous system disease
Evidence codes: IEA electronic annotation; TAS traceable author statement

Associated genes (2):
- Fzd4 (frizzled class receptor 4): implicated, TAS (Fzd4<tm1Nat>) PMID:15035989
- Ndp (Norrie disease (pseudoglioma) (human)): implicated, TAS (Ndp<tm1Wbrg>) PMID:12040033; TAS (Ndp<tm1Wbrg>) PMID:8789439 | implicated via orthology, IEA based on NDP (Hsa)
